Organism: Homo sapiens
Source: ChEA3 tissue library, muscle
Content: genes co-expressed with the factor in samples of this tissue

Co-expressed genes (300):
RAX, EYA1, AC006509.7, VSX2, RP11-179A10.2, RPS20P35, RPS20P2, HTATSF1P1, CCNI2, RP11-290O12.1, RP11-24B13.2, RP11-390K5.1, AC016700.6, SPATA4, Z97634.3, SCYL3, RPS23P8, CRB1, CH507-152C13.3, RP11-761N21.2, SPATA17, RPL39P3, RPS6P7, SLC60A2P1, PAX6,
ZNF333, RPL41P2, RP11-358L22.2, DCD, DAPL1, UBXN6, GARIN2, RP11-154D6.2, RP11-113I24.1, RP11-344L13.1, MTND6P10, AC005255.3, PLD5, RP11-1217F2.18, MYADML, ATOH7, CRABP1, RP11-328L11.1, RGS12, RP11-484L7.1, RP11-694O4.1, MSR1, RP5-994D16.11, MMAB, RIT1,
CTD-2224J9.4, RP1-190J20.2, MTND6P13, MTND1P23, TYR, RBM22P2, ZNF688, NF1P3, RP6-166C19.22, RHD, RGS16, B3GAT2, PLSCR5, TBR1, LYPD4, PCDHA1, SHH, POU4F2, RP11-1217F2.17, MTND2P6, AP000619.5, RP11-354K4.1, MIXL1, RP13-93L13.2, HNRNPA1P40,
FGF19, AC073055.2, RP11-404E12.1, HNRNPDP2, RP11-567B20.2, RP5-928E24.4, BEX3, AC026271.5, RP11-628J14.1, BEX1, RP11-563H6.1, AGGF1P5, ARHGEF26, EXPH5, RP11-185J20.2, HES5, RP11-331O9.2, AMER3, LCMT2, ZNF397, RPS29P24, CAPN12, RP3-468B3.4, CMB9-22P13.1, CTD-2272G21.1,
APOBEC3D, GCNT4, SRGAP1, GALP, MTND2P7, STPG1, RP11-483E23.3, CCDC74BP1, MC4R, FEZF1, PRRG3, OTX2, GPM6A, BLOC1S3, CTC-575D19.1, TAGLN3, NEUROG1, RP3-416J7.1, MAGEA3, STK31, NEUROD1, MT-CYB, KATNBL1P1, RP4-724P12.2, NANOGNBP1,
PPM1K, RFC3P1, RPSAP48, SLC3A1, ANKRD13D, BCL11A, TRIM77BP, LHX2, AC005752.10, OR5A1, AP000568.2, SLC26A4, SPRR1B, RP11-617J18.1, OR6C3, RPS27P18, OR4U1P, FABP7, OTX1, VN1R17P, MAGEA12, RP11-298E10.1, MLLT3, CTD-2521M24.4, HDHD3,
CNNM2, OR4K6P, GAGE12H, PAX5, PTAFR, RP11-649E7.8, RP3-499B10.3, BTN3A2, OR5T3, CRYBA1, PCDHB1, DCT, PCDHA5, RP11-35D5.4, RAB28P1, RPL13AP5, CSAG1, ZNF738, PDE6D, LLPHP1, RP11-101B14.1, OR4K12P, HS3ST1, MARCKSL1P2, OLIG3,
SLC5A2, OR4F5, AC012497.2, OR8A3P, IFITM3, RP11-107P7.2, OR8B2, APOOP1, GJD2, OR7E28P, LARP7P1, OR6K5P, GTF2IP13, RP11-123C21.2, TTR, PAQR8, MAGEA2, MTCO3P4, RP11-324H7.1, ZNF280B, ELL2P3, OR4A44P, ZNF286B, OPRPN, OR5W1P,
AC005178.1, AC112719.1, RP11-93O17.2, NEUROD2, FABP5P4, CELF4, RAPGEF4, LIPH, NKAIN3, VN1R36P, LTB4R2, CDC42SE2, OR4K15, ATP6V1B1, NR2E1, LRRC4C, CPB1, OR4L1, RP4-614C10.4, RD3L, BMPR1B, OR4K1, RPL35P5, AL031601.5, ZNHIT1,
HSPE1P4, YWHAZP8, RP11-115A15.4, TNP2, RP11-325M4.2, MTND6P8, CEP41, STK33P1, TAAR9, FZD3, COMMD4, RP11-691N7.6, RP11-1267H10.3, RP11-814M22.2, TMED4, RP11-335L23.2, STXBP3, PCP4, RP11-483E23.9, RP11-390C19.1, GCM1, CRYBB1, SLC24A2, RP11-1396O13.15, CTD-2062F14.2,
RP11-461G12.2, OR8V1P, TUBBP11, MPZL3, CSAG3, MTND6P25, CYP2C44, GDPGP1, NPVF, YIPF4, GS1-345D13.1, NAP1L6P, AC009091.1, RP11-408E5.4, RIC8B, VN1R31P, AC010655.1, IGHVII-65-1, OR6C74, INSM1, CTC-479C5.12, H3-3A, IGLJ5, KLHL7, SPINT2,
RPS3AP4, RP11-955H22.4, GJA10, RP11-289E15.1, PURG, TMSB15A, MND1, GGT6, ZNG1E, CMAS, RP11-1113C11.2, NTAN1P2, CNTN2, MTND6P16, AC079922.2, AC010240.3, SPATA8, LRRC69, GAP43, OR2AH1P, PAN3, CREG2, AP000949.1, RP11-550A9.1, IGKV3-31

Transcription factor: SOX2 (SRY-box transcription factor 2)
